# cardiac right ventricle morphogenesis

Organism: Gallus gallus
Source: Gene Ontology annotations
Aspect: biological process
Evidence codes: IEA electronic annotation; ISS sequence or structural similarity

The process in which the right cardiac ventricle is generated and organized.

Genes annotated directly (1):
- GATA3 (GATA binding protein 3): involved in, ISS; IEA

Genes annotated directly: involved in, IEA (8):
A0A8V0XY91, JAG1, ISL1, TBX20, GATA4, TGFB2, BMPR1A, SEMA3C

Further genes annotated to more specific terms (4):
- HAND1 (heart and neural crest derivatives expressed 1)
- HAND2 (heart and neural crest derivatives expressed 2)
- NKX2-5 (NK2 homeobox 5)
- ZFPM2 (zinc finger protein, FOG family member 2)

Identifier: GO:0003215
Parent terms: is a cardiac ventricle morphogenesis
Child terms with annotated genes: cardiac right ventricle formation (2); right ventricular cardiac muscle tissue morphogenesis (2)
